# RP4-811H24.3

Organism: Homo sapiens
Source: miEAA, NPInter mature

microRNAs (1):
hsa-miR-106a-3p
